biological process involved in interaction with symbiont
Rattus norvegicus, Gene Ontology annotations

An interaction between two organisms living together in more or less intimate association. The term symbiont is used for the smaller (macro) of the two members of a symbiosis; the various forms of symbiosis include parasitism, commensalism and mutualism.

Identifier: GO:0051702
Parent terms: is a biological process involved in symbiotic interaction
Aspect: biological process
Evidence codes: ISO sequence orthology

Genes annotated directly (4):
- Cysrt1 (cysteine rich tail 1): involved in, ISO
- Ddb1 (damage-specific DNA binding protein 1): involved in, ISO
- Gpx1 (glutathione peroxidase 1): acts upstream of or within, ISO
- Gpx2 (glutathione peroxidase 2): acts upstream of or within, ISO
